Gene list: PMC10134333-CAM4-12-8445-s001.docx-0-AKT2 AKT2
Species: Homo sapiens
Database: Enrichr library Rummagene kinases
Study: PMC10134333
Set type: gene sets mined from supplementary tables of open-access papers
Resource: https://rummagene.com/

Genes (40):
- ARFRP1 (ARF related protein 1)
- AXIN1 (axin 1)
- BCOR (BCL6 corepressor)
- BTG2 (BTG anti-proliferation factor 2)
- CCND1 (cyclin D1)
- CD79B (CD79b molecule)
- CDKN1B (cyclin dependent kinase inhibitor 1B)
- CREBBP (CREB binding lysine acetyltransferase)
- CUL4A (cullin 4A)
- DOT1L (DOT1 like histone lysine methyltransferase)
- ERBB3 (erb-b2 receptor tyrosine kinase 3)
- FANCA (FA complementation group A)
- FGF14 (fibroblast growth factor 14)
- FGFR3 (fibroblast growth factor receptor 3)
- GABRA6 (gamma-aminobutyric acid type A receptor subunit alpha6)
- GNAS (GNAS complex locus)
- HSD3B1 (hydroxy-delta-5-steroid dehydrogenase, 3 beta- and steroid delta-isomerase 1)
- HSD3B2 (hydroxy-delta-5-steroid dehydrogenase, 3 beta- and steroid delta-isomerase 2)
- IRF2 (interferon regulatory factor 2)
- KDM5C (lysine demethylase 5C)
- KMT2D (lysine methyltransferase 2D)
- MAP3K1 (mitogen-activated protein kinase kinase kinase 1)
- MEN1 (menin 1)
- MSH2 (mutS homolog 2)
- MYCL (MYCL proto-oncogene, bHLH transcription factor)
- MYCLP1 (MYCL pseudogene 1)
- NKX2-1 (NK2 homeobox 1)
- NTRK2 (neurotrophic receptor tyrosine kinase 2)
- PAX5 (paired box 5)
- PIK3C2G (phosphatidylinositol-4-phosphate 3-kinase catalytic subunit type 2 gamma)
- PPARG (peroxisome proliferator activated receptor gamma)
- PTPN11 (protein tyrosine phosphatase non-receptor type 11)
- RAD51D (RAD51 paralog D)
- RET (ret proto-oncogene)
- SDHD (succinate dehydrogenase complex subunit D)
- SMO (smoothened, frizzled class receptor)
- STAG2 (STAG2 cohesin complex component)
- TGFBR2 (transforming growth factor beta receptor 2)
- U2AF1 (U2 small nuclear RNA auxiliary factor 1)
- ZNF217 (zinc finger protein 217)
